Gene list: positive regulation of apoptotic process
Species: Homo sapiens
Database: Harmonizome dataset GO Biological Process Annotations 2015
Description: Any process that activates or increases the frequency, rate or extent of cell death by apoptotic process. (Gene Ontology, GO_0043065)
Link: http://amigo.geneontology.org/amigo/term/GO:0043065
Set type: biological process

Genes (536):
MAGED1, MYC, SIRT1, AGT, FAF1, REST, PRMT2, STK17B, PDCD1, SIGLEC1, TXNIP, RPS6, JUN, RPS3, BMPR1B, FIS1, WWOX, ZNF205, SQSTM1, CDK5, UBD, EGLN3, BTG1, APPL1, ARHGEF6,
DHODH, RBM5, NODAL, EI24, CARD8, IFI27, TFAP4, LILRB1, AIFM1, BOK, ZSWIM2, OSM, CXCR2, PPARG, ADCY10, BIN1, DDX19A, MEN1, HIP1, CTSC, ARHGEF7, RBCK1, FOXL2, CAMK2A, NOTCH2,
BCL6, NDUFA13, MMP9, TP63, MAP3K10, MYBBP1A, RASSF6, YWHAE, UACA, NOX4, PAK2, CDK4, PEA15, BMP2, NGF, NOTCH1, ALDH1A2, PIAS4, NEUROD1, DEDD2, THBS1, CDKN1B, CASP14, MAP3K9, BAD,
FASLG, HYAL2, ITM2C, SEPTIN4, PNMA2, SKIL, TGFB2, RASGRF2, PTEN, BNIP3L, ADAM8, UBB, SOS2, APC, NR3C1, NR4A3, ARHGEF12, ARL6IP5, HOXA13, MAP3K5, BCL2L13, BMF, MAP2K4, VCP, ANKRD1,
WNT3A, DCC, TSPO, PRKN, CDK5R1, NGFR, UTP11, VAV3, TFAP2A, PLEKHG2, NCK1, NET1, MELK, PLEKHF1, CTSH, FGD2, NLRP2, UBA52, NQO1, TIAM2, TNFRSF12A, WNT5A, MOAP1, CDC42, GSN,
ING4, CFLAR, CCL5, COA8, PLAGL2, ADRB1, NCSTN, LTK, KLF11, PSEN2, DAP, IL24, MSX2, SFRP2, ABR, FRZB, CCN2, RAC1, SMAD3, FNDC1, CASP1, ZBTB16, RPS27A, ARHGEF3, TSC22D1,
RHOB, FBXW7, MTCH1, HOXA5, BCAP31, UBE2M, ITSN1, MAPK9, WNT11, VDR, BCLAF1, GADD45G, TRIM39, APAF1, BMP7, LCK, DUSP6, BARD1, GAL, SFRP4, CYP1B1, IP6K2, FGFR3, P2RX7, APH1A,
PPIF, PSENEN, PRELID1, RARG, LTBR, LPAR1, PTGS2, IDO1, UNC5C, CCL3, UNC5A, SAP18, ZNF622, TNFRSF10B, DYNLL1, APBB1, CDC34, SOX7, CD40, GRIN2A, RIPK2, TRAF6, TNFSF10, GSK3B, PTGIS,
DAPK1, HRG, NACC2, POU4F1, FBH1, ZC3H8, JAK3, IL12A, ATG7, CCAR2, NFKBID, GADD45B, PXT1, YWHAG, SIAH1, DDIT3, TRPS1, B4GALT1, PPP3R1, SFN, GRIN1, HSPD1, ING5, VAV1, ARHGEF11,
SRPX, DAB2IP, PPID, ACVR1C, ATM, NCOA1, PLAUR, SAV1, ARHGEF9, ANO6, CASP8, ANP32B, BCL10, MAP2K6, PCSK9, SPDEF, AGRN, SFRP1, TFPT, ANXA1, MNDA, INHBA, BRMS1, TP53INP1, BCL2L1,
EEF1E1, ING2, NOX1, CAMK1D, WNT10B, YWHAZ, LGALS16, NF1, IFIT2, GZMA, TNFSF15, NMT1, FAP, TGM2, DNM1L, IFNG, UBC, PLEKHG5, NLRP3, IGFBP3, PIDD1, HRK, TOP2A, FADD, CTNNB1,
DNM2, NKX3-1, CAV1, GRIK2, PDCD5, FGD1, HTRA2, SRC, TIGAR, ACER2, SOS1, SLIT2, MSX1, TIAM1, CYLD, GSK3A, CASP9, CDKN2A, GPLD1, MAP2K7, YWHAQ, RARB, S100B, PSEN1, CCK,
NLRP1, NUPR1, ITGA1, CSRNP3, LYN, BAX, ARHGEF16, AGTR2, PRKCD, PDCD7, TGFB3, PAK3, GPER1, ADAMTSL4, PRKCI, CASP8AP2, BUB1, PAWR, NSMAF, NEURL1, NCF2, TRAF7, MFF, HMGB1, TLR3,
UNC5B, ITGA6, TPD52L1, ITGB3BP, LRP6, ASCL1, SRPK2, KALRN, G0S2, ID3, RET, RIPK1, ARHGEF2, CRADD, MCL1, BCL2L10, CNR1, DNAJA1, HCAR2, PDCD6, GADD45A, CD40LG, SPOP, SIRT2, PTPA,
PRKDC, MUL1, MAP3K11, RIPK3, RAPSN, RNPS1, SOX4, KNG1, PRKRA, GRIK5, PMAIP1, PNMA3, IFT57, MCF2L, TRADD, SCRIB, APBB2, JMY, CIDEB, SNCA, EGR1, IL12B, FAM162A, BAK1, DDX20,
DIABLO, IL6, BCL2L11, TGFBR1, TRIM35, JAK2, ROBO1, STK3, DAXX, ALDH1A3, PINK1, TFAP2B, INCA1, TFDP1, TNFRSF10A, EPHA7, ADIPOQ, XDH, IL10, TP73, FAS, OSGIN1, DAPK3, SMPD1, TP53,
ING3, CYCS, PHLDA3, TNFRSF1A, P2RX1, FOXO3, PNMA1, CASP2, SYCE3, AKR1C3, PDIA3, IGF2R, F3, COL18A1, ALOX12, STK17A, ARHGEF18, DDX3X, SENP1, PPP2R1B, PDCD2, ZNF346, CTNNBL1, TRIO, IFNB1,
BID, MLLT11, KCNMA1, DCUN1D3, BIK, SHQ1, SFPQ, RPS27L, FNIP1, STEAP3, DLC1, NLRC4, S100A9, FGD3, CASP10, YWHAH, MEF2C, PLA2G6, PTRH2, CASP3, HMGCR, RAPGEF2, ATP5IF1, C1QBP, ZMAT3,
BNIP3, FLCN, HSPE1, COL4A3, BMP4, NGEF, CASP7, MAP3K20, MCF2, ADM, GZMB, CLIP3, PPP2R1A, SERINC3, CAPN10, PML, CTNNA1, S100A8, PHLDA1, IL20RA, HMGA2, APH1B, BCL2, ABL1, SCIN,
IRF5, ZNF268, NFATC4, ITGB1, TNFRSF8, NHERF1, F2R, TCF7L2, GSDME, RUNX3, INHBB, ERCC3, STK4, AKAP13, PPP1CA, FOXO1, PPP3CC, NOD1, TRAF2, CCN1, TNF, EEF1A2, RGCC, PPM1F, E2F1,
PNMA5, MAL, CTLA4, YWHAB, AATF, MAPK8, AKT1, RPS6KA2, PYCARD, FOSL1, DFFA, RACK1, RAD9A, CD248, ARHGEF17, EIF2AK3, NLRP12, BEX3, DYNLL2, ARHGAP4, IL19, ENDOG, LTA, ATF4, VAV2,
OBSCN, SOD1, TGFB1, FGD4, AIFM2, DUSP1, TLE5, CAMK2B, MUSK, SUDS3, ECT2
